Phenotype: lobar holoprosencephaly
Species: Mus musculus
Database: Mouse Genome Informatics, Mammalian Phenotype annotations of single-gene genotypes
Description: the least severe form of holosprosencephaly, most of the brain is separated into two hemispheres but the division is incomplete with the cerebral hemispheres fused in the frontal cortex
Identifier: MP:0014276
Synonyms: lobar HPE
Parent terms: is a holoprosencephaly

Genes whose perturbation gives this phenotype (1):
- Vax1 (ventral anterior homeobox 1): Vax1<tm1Pgr>/Vax1<tm1Pgr> PMID:28771384
